Organism: Homo sapiens
Source: miEAA, miRPathDB GO Biological process mature

microRNAs (10):
hsa-miR-34a-5p, hsa-miR-451a, hsa-miR-205-5p, hsa-miR-153-3p, hsa-miR-29a-3p, hsa-miR-29b-3p, hsa-miR-22-3p, hsa-miR-488-5p, hsa-miR-152-3p, hsa-miR-744-5p

microRNA set: regulation of embryonic development
